# Bhlha15 (basic helix-loop-helix family, member a15)

Organism: Mus musculus
Source: DoRothEA, low-confidence levels D and E
Confidence scale: A (highest, curated) to E (lowest, predicted from motifs or co-expression)

Confidence E, positive mode of regulation (1047):
1700102P08Rik, 2200002D01Rik, 2310022A10Rik, 2510002D24Rik, 2810459M11Rik, 4930544D05Rik, 4930562C15Rik, 4931414P19Rik, 4933402J07Rik, 9130401M01Rik, A1bg, A530016L24Rik, Aacs, Aagab, Abat, Abca1, Abca13, Abca2, Abca5, Abcb5, Abcc9, Abcg1, Abcg5, Abcg8, Abi1,
Abi2, Abl2, Acaca, Acot1, Acot2, Acot3, Acot5, Acp2, Acsl1, Acsl6, Actr3b, Actr8, Acy3, Adam17, Adam28, Adck5, Adcy5, Adgrb1, Adgrb2, Adgrf3, Adgrg5, Adm2, Adora2a, Agap3, Agbl4,
Agmat, Agr2, Agtpbp1, Ahctf1, Ak3, Ak6, Akap10, Akr1d1, Aldh3a1, Alg1, Alg2, Alg5, Alkbh8, Ampd1, Angptl6, Ank1, Ankmy1, Ankrd22, Ankrd66, Anks6, Antxr2, Anxa8, Ap1m2, Ap3d1, Apoh,
Aqp5, Arf1, Arfgap3, Arfgef3, Arfip2, Arhgef1, Arhgef10l, Arhgef16, Arid1a, Arid1b, Arl14ep, Arl14epl, Arl6ip4, Armc12, Arxes1, Arxes2, Asb12, Asf1b, Asphd1, Atf7ip2, Atg14, Atg4a, Atg4a-ps, Atp12a, Atp4b,
Atxn3, Axin2, Azgp1, B3gat2, B3glct, B4gat1, B9d1, Baz2a, Bbs12, BC016579, BC051142, Bcl6, Best2, Bfar, Bicdl2, Bik, Blk, Bmerb1, Bnip5, Bnipl, Borcs5, Brsk1, Bsnd, Bst1, Btg4,
Btrc, Bub1, C8a, C9orf72, Cab39, Cabp2, Cabp5, Cacna1e, Cacnb2, Cacng2, Calb2, Calhm2, Camk2n1, Camkk1, Capn12, Capn15, Capn3, Capn8, Carhsp1, Cavin4, Cbfa2t2, Cc2d1b, Ccdc107, Ccdc122, Ccdc150,
Ccdc159, Ccdc184, Ccdc188, Ccdc3, Ccdc91, Ccdc92, Ccnh, Ccr5, Cd163, Cd1d1, Cd1d2, Cd209a, Cd209b, Cd209c, Cd209d, Cd209e, Cd22, Cd27, Cd4, Cd79a, Cdc25a, Cdc42bpg, Cdc6, Cdh12, Cdk11b,
Cdk4, Cdkl1, Cdyl2, Ceacam15, Ceacam9, Cel, Cela3a, Cela3b, Cenph, Cep131, Cep85l, Cfap58, Cflar, Chd4, Chdh, Chga, Chia1, Chil3, Chil4, Chil5, Chil6, Chmp4c, Chrna4, Chrnd, Cinp,
Cip2a, Clasrp, Cldn18, Cldn19, Cldn3, Clec12a, Clec9a, Clip4, Clpb, Clps, Clptm1l, Cmss1, Cmtm1, Cnbd2, Cnga2, Cnksr2, Coa5, Coch, Col20a1, Copb2, Cope, Copg1, Copz1, Coro1c, Coro2a,
Cplane2, Cpsf4, Cracr2b, Creb3l1, Crebzf, Creld2, Crip2, Cripto, Ctnna1, Ctnnb1, Ctnnbl1, Cxxc1, Cyb561, Cyb561d2, Cyb5d2, Cylc1, Cyp20a1, Cyp27b1, D2hgdh, Dab1, Dach2, Dcaf4, Dcc, Dclk3, Ddost,
Ddr1, Ddx11, Ddx4, Ddx49, Defb15, Defb22, Defb34, Derl2, Derl3, Dgcr6, Dgkd, Dgkh, Dgkk, Dhrs13, Dhrs9, Dhx32, Dhx37, Dipk1b, Dis3l, Dnah12, Dnah17, Dnajb9, Dnhd1, Dpep1, Dpy19l4,
Drc4, Dthd1, Dym, Dync2li1, Dyrk4, Eaf2, Ecm1, Eef1d, Egf, Ehf, Eif4enif1, Eif4g3, Elapor1, Elf2, Ell3, Elmod3, Emb, Emd, Emid1, Eml6, Entpd2, Eogt, Epo, Erc2, Ergic1,
Erlec1, Ern1, Esyt2, Exoc4, Ezr, F8, F8a, Fa2h, Fah, Fam149b, Fam169a, Fam170b, Fam174b, Fam3d, Fam50b, Farsa, Fbxo10, Fbxo16, Fbxo30, Fcrl1, Fcrl5, Fcrl6, Fen1, Fes, Fgd3,
Fhod3, Ficd, Fkbp11, Flywch1, Fmnl1, Foxa1, Foxa3, Foxj2, Foxq1, Fras1, Frat2, Frey1, Frmd5, Fryl, Ftcd, Ftsj1, Fxyd7, Fyn, Gabrg1, Gale, Gba2, Gfpt1, Gldc, Glis3, Glra4,
Gmppa, Gmppb, Gng2, Golm1, Gorasp2, Gp2, Gpbp1, Gpr19, Gpt2, Gramd1a, Grap, Grap2, Grhl3, Grk6, Grm5, Gstt2, Gzmk, H13, Hadha, Has1, Haspin, Hcar1, Hccs, Hcn2, Hdhd5,
Hdlbp, Helz2, Herpud1, Hhat, Hipk2, Hira, Hjurp, Hmox2, Hnf1b, Homer2, Hopx, Hoxa9, Hoxc12, Hps4, Hsh2d, Hsp90b1, Hspa13, Hspb1, Hspb6, Hspbap1, Htr2b, Hyal2, Hyou1, Hypk, Idh1,
Iffo1, Ifna1, Ifna11, Ifna12, Ifna13, Ifna14, Ifna15, Ifna16, Ifna2, Ifna4, Ifna5, Ifna6, Ifna7, Ifna9, Ifnab, Ift172, Igdcc4, Igfn1, Igsf10, Iho1, Il10rb, Il15ra, Il17f, Il17re, Il18rap,
Il6ra, Ildr1, Ilf2, Ins1, Ins2, Insyn2a, Ints2, Iqcf1, Iqch, Iqsec1, Irf4, Isg20, Itgae, Itpr1, Jarid2, Jchain, Jsrp1, Kalrn, Kbtbd11, Kcna10, Kcne3, Kcnh3, Kcnj12, Kcnmb3, Kcnq1,
Kcns3, Kcnt1, Kctd11, Kctd14, Kdm2a, Kdm5a, Kdm7a, Kif18b, Kif23, Klhl2, Klk12, Klrk1, Kmt5c, Knl1, Kpnb1, Krt31, Krt33a, Krt33b, Krt34, Krt7, Krtap1-3, Krtap1-4, Krtap1-5, Krtap10-10, Krtap10-4,
Krtap12-1, Krtap4-16, Krtap4-6, Krtap4-7, Krtap4-8, Krtap4-9, Krtap5-2, Krtap9-3, Krtap9-5, Ksr1, Lamtor3, Large2, Layn, Lcn2, Lcp2, Ldb1, Lemd1, Lemd2, Lfng, Lgi4, Lipm, Lman1, Lman2, Lonrf1, Lpcat2,
Lrit1, Lrpap1, Lrrc26, Lrrc34, Lrrc59, Lrrc7, Lrrc8b, Lypd5, Lypd8, Lyz3, Lzts3, Madcam1, Manf, Map2k3, Map2k5, Map3k13, Map3k14, Mapk10, Mapk13, Mapk14, Marchf11, Matn4, Mbd3l2, Mboat7, Mcfd2,
Mcmdc2, Mcph1, Mcur1, Mdga1, Mdga2, Med15, Med23, Mef2a, Mei1, Melk, Mettl15, Mfng, Mfsd6l, Mgat2, Mgat5, Mical1, Mif, Mllt11, Mlph, Mmp2, Mon1b, Mos, Mprip, Mpzl3, Mri1,
Mroh7, Mroh9, Mrtfb, Ms4a12, Ms4a14, Ms4a7, Msrb2, Mt3, Mtmr1, Mttp, Mturn, Muc4, Muc6, Mx1, Mx2, Mydgf, Myh3, Mylpf, Mynn, Myo16, Myo18b, Myo1a, Myo1g, Myo7a, Myo9b,
Myoc, Myof, Mzb1, N4bp2l2, Naglu, Nans, Nat1, Nat2, Nat3, Nbas, Nbea, Ncmap, Ncoa4, Ndst4, Neb, Necab1, Nedd4l, Nf1, Nfatc2ip, Nfxl1, Nfya, Nhlrc3, Nhlrc4, Nhsl2, Niban3,
Ninj1, Nkiras1, Nkx2-2, Nol4l, Nop58, Npm2, Nr4a2, Nrcam, Nrl, Nsd2, Nsrp1, Nxf2, Nxf7, Olr1, Opalin, Or10a4, Or10x1, Or10x4, Or13c9, Or2l13, Or2l13b, Or4b1, Or4b12, Or4b13, Or4b1b,
Or4b1c, Or4b1d, Or4d1, Or52e2, Or52j3, Or5j3, Or5v1, Or5v1b, Or6y1, Or7a36, Or7a38, Or7a40, Or7a42, Or9k2, Or9k2b, Otoa, Otog, Otub1, P4hb, Pabpn1l, Pacrg, Pamr1, Parp1, Parp10, Parp8,
Pax4, Pcdh17, Pcdhb1, Pcnx3, Pcsk1n, Pcsk2, Pdha2, Pdia3, Pdia4, Pdia5, Pdk2, Pdzd2, Pfkfb3, Pgbd1, Pgghg, Pgm3, Phldb2, Pick1, Piezo2, Pigq, Pim2, Pla2r1, Plbd2, Plcb3, Plcb4,
Plec, Plekhg5, Plekhg6, Plekhm1, Plpp5, Plpp6, Pls3, Plxna2, Pmch, Pmm2, Pnliprp1, Pnoc, Pnp, Pnp2, Pnpla1, Poldip3, Polr3b, Por, Pou2af1, Pou5f1, Ppara, Ppef1, Ppfia4, Ppfibp2, Ppib,
Ppm1n, Ppp1r17, Ppp1r18, Prdm1, Prdm8, Prdx4, Preb, Prelid3a, Prkaca, Prkag3, Prkcb, Prl, Prmt2ip, Proser1, Proser3, Prss1, Prss16, Prss2, Prss3, Prss33, Prss8, Psma8, Psmg4, Ptcd1, Pth2r,
Ptk7, Ptma, Ptpn20, Ptprcap, Ptprm, Ptprs, Ptrh2, Purg, Pvalb, Pycr1, Qser1, R3hcc1, Rab26, Rab2a, Rab3d, Rab9, Rabac1, Rad9a, Ralgapb, Ranbp17, Rap1gds1, Rasgef1c, Rasgrp3, Rassf8, Rbak,
Rbbp5, Rbfox3, Rbm26, Rbm39, Rbm4, Reg3a, Reg3b, Reg3d, Reg3g, Rfx3, Rfx7, Rgs12, Rgs21, Rgs4, Rgs5, Ric8b, Rin1, Ripk4, Rit1, Rit2, Rlf, Rnase10, Rnf144a, Rnf223, Rnf31,
Ro60, Rp2, Rpn2, Rprd1b, Rps2, Rrbp1, Rrp12, Rspo4, Rtl9, Rxrg, Sack1e, Samsn1, Sapcd2, Satb2, Scara5, Scimp, Scn11a, Scn8a, Scrn1, Sdc1, Sdcbp2, Sdf2l1, Sec11c, Sec13, Sec14l3,
Sec23b, Sec24d, Sec61a1, Sec61b, Sec61g, Sel1l3, Selenoi, Selenos, Serinc4, Serp1, Setd5, Sfxn2, Sgms1, Sgms2, Sh2d6, Sh3bp2, Shc4, Sidt1, Siglecg, Sin3a, Skil, Slamf7, Slc12a2, Slc12a8, Slc13a2,
Slc13a3, Slc16a9, Slc17a1, Slc1a4, Slc22a7, Slc24a1, Slc24a5, Slc25a32, Slc26a5, Slc35a2, Slc35b1, Slc35c1, Slc35e1, Slc38a10, Slc38a11, Slc38a5, Slc39a7, Slc44a1, Slc4a2, Slc4a5, Slc50a1, Slc5a4a, Slc5a7, Slc6a12, Slc6a13,
Slc6a19, Slc7a8, Slf2, Slfnl1, Smad1, Smim20, Smpdl3b, Smtn, Snapc2, Snd1, Snf8, Snupn, Snx22, Soat2, Socs7, Sos1, Sox12, Spata13, Spata31, Spcs1, Spcs2, Spdef, Spink14, Spink7, Spint2,
Spryd3, Spsb4, Sptbn2, Spx, Srl, Srp19, Srp54a, Srp54b, Srp54c, Srp68, Srpra, Srprb, Srrd, Ssr1, Ssr2, Ssr3, Ssr4, Sstr1, Sstr3, St6galnac4, Stab1, Stam, Stk24, Stk38l, Stt3a,
Stub1, Styk1, Sub1, Sun3, Supt20, Surf4, Svep1, Sycn, Syne1, Syngr1, Syt13, Syt17, Syt7, Sytl1, Syvn1, Taf9, Tanc2, Tas1r3, Tbc1d30, Tbcc, Tbck, Tbl2, Tceanc, Tcerg1l, Tcf7l2,
Tcl1b1, Tcl1b2, Tcl1b3, Tcl1b4, Tcl1b5, Tecpr1, Tecpr2, Tef, Tent5c, Tfec, Tff3, Tfr2, Themis2, Tial1, Tinagl1, Tiparp, Tlk1, Tln2, Tlr6, Tm9sf1, Tmc2, Tmed2, Tmed3, Tmed9, Tmem106b,
Tmem125, Tmem132d, Tmem140, Tmem214, Tmem238, Tmem239, Tmem258, Tmem260, Tmem266, Tmem37, Tmem51, Tmem52, Tmem63a, Tmem82, Tmprss2, Tnfrsf17, Tnfrsf18, Tnfsf10, Tnip1, Tnn, Togaram2, Top2a, Topaz1, Tor3a, Tox2,
Tox3, Tpst2, Trak1, Trappc6b, Trib1, Trim25, Trim67, Trim68, Trio, Trmt10a, Trpc3, Trpm1, Trpv6, Try10, Try4, Try5, Tsc22d3, Tshr, Tspan32, Ttc39a, Tti1, Ttll12, Tubal3, Txndc11, Txndc5,
Txnl1, Uap1l1, Ube2j1, Ube2q1, Ube3b, Ubr4, Ubxn6, Uck2, Unc45a, Unc50, Upf3a, Usf1, Usp11, Usp35, Usp42, Usp48, Vars2, Vav2, Vax2, Vill, Vsig8, Wdfy2, Wdr13, Wdr26, Wdr5,
Wdr91, Wfikkn2, Wnk1, Wnt4, Wscd2, Xpnpep1, Yif1a, Yipf2, Ypel3, Zbtb14, Zbtb20, Zc3h14, Zfp182, Zfp260, Zfp668, Zfp750, Zfy1, Zfy2, Zhx1, Zscan10, Zscan12, Zscan2
